Organism: Homo sapiens
Source: ChEA3 tissue library, skin
Content: genes co-expressed with the factor in samples of this tissue

Co-expressed genes (300):
PRSS56, KRTAP22-2, TMEM163, PLPPR4, MCHR1, EDN3, NKD1, TRIM51CP, CTNNA2, ABHD2, CHST11, CTSB, FAM135B, NOTUM, OR7E101P, SP5, QPCT, METTL9, CTXND1, GJB1, RP11-191H23.1, SNX10, SNTB1, KRTAP6-3, CBLN1,
KRTAP20-4, ASAH1, APCDD1, TMEM204, SLC24A4, ADRA2C, DEFB132, GNS, FPR3, KRTAP21-1, GABRG3, ST3GAL5, ABCB1, CTSG, SIGLEC7, RNF144A, KLHL14, PRKD3, MAOB, LSAMP, SIGLEC12, CYTH3, MYO5A, BMPR2, AC010975.2,
SYK, PROS1, CCR1, CPE, COL3A1, GRPEL2P1, ETV5, MPPED2, DNAI3, ABCB4, TRIL, RAB6B, RGS5, TMEM64, RAPGEF4, ITGA9, GNG12, DSTYK, PKHD1, FCGR2B, TSC22D1, NEU4, MT1M, CD14, BACE2,
RASSF3, KIT, LCN6, RP11-107P7.1, FHL5, RASSF2, PIK3AP1, CELF2, SLC45A2, MS4A4A, ADORA3, KLHL24, RRAGD, UBTFL7, SNX30, LY86, CMA1, SLC24A5, MEF2C, MC1R, UBL3, AXIN2, MAN1A1, EEIG2, CTB-127M13.1,
GIMAP6, GPNMB, PLIN1, NPL, ZDHHC20, MSR1, GAS2L3, LRP2, CST7, AC104651.3, CD93, FIBCD1, CYBA, FBXO21, MCOLN3, B4GALT5, PSEN2, TMEM71, SLITRK2, RBM3, CYTL1, IGSF3, C2orf69P1, GUCY1A1, KRTAP20-1,
RP1-27C22.1, AVPR1A, H2AC18, FCGRT, CTNNB1, CPVL, PLEKHA5, CALML5, RP11-554D14.2, TRIM48, NCF4, MAG, MXI1, FBXL3, PLEKHG1, ZC3H13, TDRD10, KCTD15, CHN2, GPM6B, CD300A, TRIB2, APBA2, ENTPD1, MREG,
CFD, ENDOD1, RNASE1, VSIG4, BCL2A1, MAGT1, MIA, CDK17, CAPG, GUCY1A2, ACP5, SLC25A4, CTD-2132H18.3, OR51E1, LGMN, OSBPL8, CREBL2, CLDN5, RHOQ, NUDT4, CMKLR1, AC022153.1, SP3, MIMS2, SPON1,
SELENOP, GYPC, AHR, ITGAM, RP11-315O8.1, RNASE6, PYURF, PLIN4, ARL5A, S100A1, RAP2A, ITPR2, SNCA, LYVE1, CD300C, MYEF2, MYLIP, RP11-554D14.4, CD86, CTSS, GOLGA7B, B2M, AK3, TM9SF2, COL15A1,
AC136896.2, DUSP4, GPR34, KRTAP19-11P, SRSF8, C1QA, MAS1L, CSGALNACT1, SCARA5, CD300LB, RP11-119J18.1, FCGR1A, IGHV1OR16-4, HOOK3, CALCRL, HEY2, TMEM100, SPATA31A5, AQP1, PLXNC1, AIF1, RP11-53M11.5, B3GLCT, MAFB, RP11-611O2.6,
CYBB, ANGPTL1, NT5C1A, CRLS1, FUCA1, SPRED1, AC005357.1, HCK, RNF144B, LMO4, CD300LF, HLA-DMB, TMT1A, MAP3K1, KL, GNB4, FRZB, PLEKHB1, IL16, ADGRF5, CST5, ISM1, C5orf46, ITM2B, GNG7,
FGL2, DEPTOR, ZNF704, PLN, PCDHB4, TGFBR1, TANC1, TNFRSF19, GPR137B, SHISA2, SORT1, MARCHF1, LYPLA1, KIDINS220, RP11-157F24.1, PRRX1, HTRA3, RP11-481A20.4, KLF9, TLR1, RPL31, MBP, OR4X7P, MARCHF2, TRIM51,
GGTA1P, MICU2, C1QB, MS4A6A, RPL35A, GIMAP8, STX7, SEMA6D, PITHD1, CYRIA, RP11-506K19.1, RNF13, ZNRF2, F13A1, ITM2A, ANKRD37, ARRB1, RP11-726G1.1, OR12D1, PRKAR1A, CPB2, HPGD, MTND1P4, FOLR2, GXYLT1P6

Transcription factor: ASCL4 (achaete-scute family bHLH transcription factor 4)
